# DG(22:4n6/0:0/22:5n3)

Organism: Homo sapiens
Source: Harmonizome dataset HMDB Metabolites of Enzymes
Set type: metabolite
Association: protein-metabolite associations by manual literature curation
Measurement: association by literature curation

Genes (108):
- TRPC6 (transient receptor potential cation channel subfamily C member 6)
- PRKD3 (protein kinase D3)
- PRKCZ (protein kinase C zeta)
- DGKA (diacylglycerol kinase alpha)
- PRKCQ (protein kinase C theta)
- MOGAT1 (monoacylglycerol O-acyltransferase 1)
- TRPC7 (transient receptor potential cation channel subfamily C member 7)
- PLCB4 (phospholipase C beta 4)
- PCYT1A (phosphate cytidylyltransferase 1A, choline)
- PLPP2 (phospholipid phosphatase 2)
- PLCH1 (phospholipase C eta 1)
- VAV2 (vav guanine nucleotide exchange factor 2)
- DGKD (diacylglycerol kinase delta)
- UNC13C (unc-13 homolog C)
- RASSF1 (Ras association domain family member 1)
- PLCG1 (phospholipase C gamma 1)
- DGAT2L6 (diacylglycerol O-acyltransferase 2 like 6)
- BRAF (B-Raf proto-oncogene, serine/threonine kinase)
- SGMS1 (sphingomyelin synthase 1)
- ARHGEF28 (Rho guanine nucleotide exchange factor 28)
- PLEKHM3 (pleckstrin homology domain containing M3)
- PNPLA3 (patatin like domain 3, 1-acylglycerol-3-phosphate O-acyltransferase)
- LIPE (lipase E, hormone sensitive type)
- PLCZ1 (phospholipase C zeta 1)
- PRKD2 (protein kinase D2)
- RASGRP4 (RAS guanyl releasing protein 4)
- RAF1 (Raf-1 proto-oncogene, serine/threonine kinase)
- MOGAT2 (monoacylglycerol O-acyltransferase 2)
- DAGLB (diacylglycerol lipase beta)
- PGS1 (phosphatidylglycerophosphate synthase 1)
- PRKCE (protein kinase C epsilon)
- CHPT1 (choline phosphotransferase 1)
- CDS1 (CDP-diacylglycerol synthase 1)
- PLPP1 (phospholipid phosphatase 1)
- ARAF (A-Raf proto-oncogene, serine/threonine kinase)
- PLPP3 (phospholipid phosphatase 3)
- UNC13A (unc-13 homolog A)
- VAV3 (vav guanine nucleotide exchange factor 3)
- PLCB3 (phospholipase C beta 3)
- PNLIPRP3 (pancreatic lipase related protein 3)
- PLCB2 (phospholipase C beta 2)
- KSR2 (kinase suppressor of ras 2)
- ROCK2 (Rho associated coiled-coil containing protein kinase 2)
- MYO9B (myosin IXB)
- UNC13B (unc-13 homolog B)
- GMIP (GEM interacting protein)
- AWAT2 (acyl-CoA wax alcohol acyltransferase 2)
- CDC42BPB (CDC42 binding protein kinase beta)
- AKAP13 (A-kinase anchoring protein 13)
- RAPGEF2 (Rap guanine nucleotide exchange factor 2)
- DEF8 (differentially expressed in FDCP 8 homolog)
- PRKCB (protein kinase C beta)
- SLC27A1 (solute carrier family 27 member 1)
- DGKB (diacylglycerol kinase beta)
- DGAT1 (diacylglycerol O-acyltransferase 1)
- PLCD1 (phospholipase C delta 1)
- PLCB1 (phospholipase C beta 1)
- DGKE (diacylglycerol kinase epsilon)
- PLCH2 (phospholipase C eta 2)
- TRPC3 (transient receptor potential cation channel subfamily C member 3)
- PRKCD (protein kinase C delta)
- CDS2 (CDP-diacylglycerol synthase 2)
- PRKCA (protein kinase C alpha)
- ROCK1 (Rho associated coiled-coil containing protein kinase 1)
- PLCE1 (phospholipase C epsilon 1)
- ARHGEF2 (Rho/Rac guanine nucleotide exchange factor 2)
- LIPC (lipase C, hepatic type)
- KSR1 (kinase suppressor of ras 1)
- STAC3 (SH3 and cysteine rich domain 3)
- RASGRP2 (RAS guanyl releasing protein 2)
- ARHGAP45 (Rho GTPase activating protein 45)
- AGK (acylglycerol kinase)
- TNS2 (tensin 2)
- PRKCG (protein kinase C gamma)
- ARHGAP29 (Rho GTPase activating protein 29)
- DGKK (diacylglycerol kinase kappa)
- AWAT1 (acyl-CoA wax alcohol acyltransferase 1)
- PLCD4 (phospholipase C delta 4)
- PNPLA4 (patatin like domain 4, phospholipase and triacylglycerol lipase)
- DGKG (diacylglycerol kinase gamma)
- PLEKHM1 (pleckstrin homology and RUN domain containing M1)
- PRKCH (protein kinase C eta)
- DGKI (diacylglycerol kinase iota)
- CDC42BPG (CDC42 binding protein kinase gamma)
- CDC42BPA (CDC42 binding protein kinase alpha)
- PNLIPRP1 (pancreatic lipase related protein 1)
- DGKH (diacylglycerol kinase eta)
- SGMS2 (sphingomyelin synthase 2)
- PNPLA2 (patatin like domain 2, triacylglycerol lipase)
- GAL3ST1 (galactose-3-O-sulfotransferase 1)
- PNLIPRP2 (pancreatic lipase related protein 2 (gene/pseudogene))
- CEL (carboxyl ester lipase)
- DAGLA (diacylglycerol lipase alpha)
- PRKCI (protein kinase C iota)
- PNLIP (pancreatic lipase)
- PLCD3 (phospholipase C delta 3)
- PRKD1 (protein kinase D1)
- CIT (citron rho-interacting serine/threonine kinase)
- DGKQ (diacylglycerol kinase theta)
- LIPF (lipase F, gastric type)
- LIPG (lipase G, endothelial type)
- MOGAT3 (monoacylglycerol O-acyltransferase 3)
- LPL (lipoprotein lipase)
- DGAT2 (diacylglycerol O-acyltransferase 2)
- RASGRP1 (RAS guanyl releasing protein 1)
- PLCG2 (phospholipase C gamma 2)
- PITPNM1 (phosphatidylinositol transfer protein membrane associated 1)
- CDIPT (CDP-diacylglycerol--inositol 3-phosphatidyltransferase)

Link: http://www.hmdb.ca/metabolites/HMDB56357
